# 1-phosphatidylinositol-5-phosphate 4-kinase activity

Organism: Macaca mulatta
Source: Gene Ontology annotations
Aspect: molecular function
Evidence codes: IBA biological aspect of ancestor; IEA electronic annotation

Catalysis of the reaction: a 1-phosphatidyl-1D-myo-inositol 5-phosphate + ATP = a 1-phosphatidyl-1D-myo-inositol 4,5-bisphosphate + ADP + H+.

Genes annotated directly (3):
- PIP4K2A (phosphatidylinositol-5-phosphate 4-kinase type 2 alpha): enables, IEA
- PIP4K2B (phosphatidylinositol-5-phosphate 4-kinase type 2 beta): enables, IEA; IBA
- PIP4K2C (phosphatidylinositol-5-phosphate 4-kinase type 2 gamma): enables, IBA; IEA

Identifier: GO:0016309
Synonyms: PIP4K
Parent terms: is a phosphatidylinositol kinase activity
